Organism: Homo sapiens
Source: miEAA, NPInter precursor

microRNAs (2):
hsa-mir-107, hsa-mir-6838

microRNA set: TRAT1
